Organism: Homo sapiens
Source: KEA3, STRING library
Content: functional partners from STRING

Associated proteins (795):
RSRC1, ZRANB2, GOLT1B, PPM1A, DUSP22, DDX39B, SLC2A6, SENP1, DYRK3, AURKA, SLC2A13, SRSF4, KARS1, GPRIN1, SRI, GBE1, MAPK11, VRK1, TRAPPC3, OARD1, NONO, SNRPC, KIF5C, CSTF2T, KHDRBS1,
CASP8, SDR42E1, MACROD1, EPB41L1, SKIC2, FGF12, STK25, MAP4K4, CCNA1, PASK, ENC1, EIF4A2, KMT2E, GMPR, ELAVL1, EIF1AX, ASF1B, TNFRSF10C, PARP15, PAPSS1, MAP3K19, PPP2R2C, EIF5A2, STK38, TEKT3,
HNRNPA0, CSAG1, BIN1, EIF4A1, PRPF18, MAP3K14, PMPCB, ELF2, DBR1, CADPS2, RSPH14, H2AC21, CCNL2, PAXBP1, ERCC3, DDX31, TTN, DUSP2, TTC3, SNIP1, HBS1L, DDX59, PPIA, MAP3K15, CADM2,
MINK1, SRRM4, KITLG, SART1, TSPAN10, DDX50, LEO1, GTF2E1, PTGES, BRAF, PRKAA2, C1orf35, SF3A2, ATP6AP2, SMC5, QKI, HNRNPDL, HP1BP3, SON, SRGAP2, MAPK13, ROCK2, PARP8, SMC6, DDX5,
IMPDH2, WDR25, CAND1, SNRPA1, UBE2E2, WTAP, RBM8A, LBR, TNPO2, PPIH, TNPO3, CWC22, SRSF6, SLX4, SRPK1, EIF4A3, PALM2AKAP2, STK11, AURKB, HNRNPA1L2, LCA5, SLC2A10, CAMK2D, PCNX1, HNRNPCL1,
SLAIN2, MAPKAPK5, MKNK1, CBX5, CEBPD, TRIB2, POLB, STK26, SELENOS, METAP2, ELOB, SRRM2, TAGAP, HUNK, TIA1, SPEN, PPP1R42, EIF4B, BIRC3, NIM1K, FXR2, PRPF38B, SEC13, SNRPD1, RMDN3,
KIF6, SF3B3, TCOF1, NOM1, NUP50, RASGRP3, MAPKAPK2, ZDHHC17, DDX24, RWDD2B, HNRNPA1, DOCK4, NSMCE4A, PDE7B, TPD52, THOC6, NCBP1, KAT5, TAF1L, CBLN4, SNX14, CDC5L, PDE4DIP, RBMX2, DDX10,
BAIAP2, MKNK2, ACAD10, CTNNBL1, DDX18, CRYGB, NSD3, SRSF2, CUX1, RAP1GDS1, SF3B1, SLC5A7, FARSB, LSM2, TRUB1, SLU7, SNRNP27, BIRC8, PPP2R2A, ACSM2A, STK40, DDX51, PRMT5, DHX15, BRD3,
AHCTF1, RBM4, HIRIP3, CAMK4, HNRNPA2B1, IP6K3, RTN4, DROSHA, DHX38, CDC42BPB, TEKT4, BTN2A1, LBX1, MAB21L2, NDUFB11, MAP3K6, TFIP11, PUM1, RPS6KB1, HNRNPLL, PABPC1, WHRN, TTC23, SPATA4, MARK1,
CELF3, CLASRP, SEC61A2, TSSK4, UBE2J1, PDGFRB, FAR1, CDKL2, FAM90A1, LUC7L3, TLX2, ELMOD2, YJU2B, SF1, EP400, DBF4B, PCDH7, RBM6, MAGEB1, HNRNPCL2, RBFOX1, TRA2B, DENND5A, TIAL1, NOP2,
FOXN3, KIAA2012, TOP3B, NUP155, GRSF1, CDK13, VPS50, DBX2, MAGOH, HNRNPH1, SLC6A13, SLC26A8, VENTX, BIRC5, GABARAP, MPP3, SF3A1, CNBP, NRCAM, VRK3, CELF2, CELF1, HOMER3, CIMAP3, CCDC157,
TSSK1B, MAPK6, NUMB, PPP1R2, FCF1, HNRNPA3, THRAP3, BCL2L1, GABARAPL1, ABL2, DDX23, CIRBP, RANGAP1, RBM39, STON1, RNF4, DDX56, SPZ1, ALKBH3, LCE3D, MAPK1, ALMS1, BAZ1B, CCNK, DDX20,
YBX1, NUP85, NCBP3, MORF4L1, HSPA4, FRA10AC1, PRPF39, FZD3, RALY, RSRP1, HIPK3, DAW1, SUGP2, NKX1-2, CLK1, SMARCA5, SF3B6, RNF20, ARGLU1, DDX17, MAPK7, XIAP, GPATCH2L, ARMH3, BUD13,
PA2G4, POLG2, PARP6, DDX55, BIRC7, PRPF8, SRSF11, RBFOX2, SRSF10, MELK, PPM1G, RIOK2, NGLY1, PRPF40A, ARK2N, NUP98, SMARCA4, MTUS1, RINT1, PPIL1, MARCHF10, SF3A3, TNIK, RAVER1, TEKT2,
RBBP6, PIM2, PSMA2, EFTUD2, RALYL, HOOK2, RBM15, RNPS1, AHSA1, NKX1-1, DLG3, MAPK4, PRPF19, ZBED1, WDR5, CSNK2A3, PIM1, HNRNPD, BRSK2, PILRB, RBFOX3, MAP3K1, GARS1, TLX3, PTBP2,
NAPEPLD, BARX2, UTP18, MAP4K3, GMPR2, SRPRB, DRAP1, TAB1, DNAH14, YWHAG, SRSF9, YPEL3, SNRPD2, RBM17, ICMT, PCDHGB7, NXT2, SIK2, EIF5AL1, GSK3B, STRADB, SRSF3, RTF1, NLK, NEK6,
DDX53, NUAK1, PMPCA, RAB11FIP4, PUM2, CDC37, HIPK1, SMN2, PPP3R1, EVI5L, LBX2, C4orf46, CLK3, DHX16, TRIB1, PPM1L, RIT2, TRPM3, DYRK2, PRPF38A, TRIB3, PRP4K, CTDSPL2, NAGPA, AKT3,
JPH3, TDRD12, NAIP, EIF5A, NOP16, EWSR1, TSHZ3, CWC25, EPB41L4A, DRG1, TRRAP, NXF1, FEV, SLC2A8, TNPO1, ADCK2, TNIP2, TDP2, PMFBP1, BPTF, AKT2, GEMIN2, SGK3, TOP3A, PRPF6,
PRPF40B, RBX1, PRPF3, CLK2, CDK11A, HNRNPH2, SLCO4A1, EEF1G, ELF3, PARP11, TEKT5, CHEK2, TULP4, CDC42EP4, PRKAA1, FXR1, CASK, DNAJB7, DDX28, USP39, COQ8A, PSD3, SREK1, MARK2, DHX8,
LRRC17, FOXK1, EP400P1, MTREX, BIRC2, ATAD5, TSSK6, CPVL, CHUK, U2AF1, HIPK2, CRNKL1, SEC61A1, YWHAB, BCKDK, MAPK3, WDR41, ORC5, KHDRBS3, ZMAT4, PABIR1, PARP10, YAP1, KHDRBS2, CSNK2A1,
LUC7L, PPP1CB, MAPT, ZRSR2, MTOR, LRRN4CL, ZNF316, TXN2, DDX1, DDX6, ADGRG5, FOXK2, PAK4, NPM1, U2AF2, HNRNPU, GSK3A, NCOA5, RNF40, RBM3, BRD4, PNRC2, ASF1A, EGLN2, ALK,
RBM10, NLE1, TAOK3, IP6K2, KLF6, SNW1, TJP2, IFIT5, NELFE, PPP2R2B, HNRNPF, HNRNPM, PNCK, NREP, CSNK2B, PELI1, EIF4H, SNRPG, MAP2K2, ATP11B, BARX1, PRPF31, SMNDC1, UMPS, ENOX2,
OR56A4, SEC23B, CLK4, GPR149, ROCK1, CPSF6, SF3B2, RAD23B, RACGAP1, HNRNPL, CCDC28A, LHFPL3, MAP2K1, VPS4B, MDFIC, ADAP1, SGK1, ARL6IP4, TLX1, BRSK1, IMPDH1, CSNK1A1, ARMS2, CDC40, PCBP1,
ARHGAP12, RSRC2, LUC7L2, TAF7L, PFDN4, SRSF1, TRNAU1AP, AK8, WWTR1, RS1, OR2A2, CSNK2A2, ADPRH, AURKC, IPMK, BICD1, DYRK4, SRSF8, DAZL, PLEKHG4, MFAP4, UBQLN4, MRPS6, DDX54, BUD31,
TRA2A, DDX27, FLNB, ROPN1B, SUPT16H, HNRNPR, PSMC2, ELMO1, DDX47, MAPK14, ABL1, MYEF2, RFX5, DDX43, C2, DDX42, ERN1, INO80B, RBMXL2, DDX49, ACBD3, CDK19, MAPK12, RIT1, AKT1,
DDX21, MAP3K5, CTR9, ARPC1B, TG, DDX39A, PPP1CC, U2AF1L4, ACIN1, DDX46, ZMAT2, EPS8L3, SNRNP200, VRK2, SLC7A9, SNRPA, PRKACB, HLX, ARMC10, MYO6, SNURF, CHD4, KDM1B, NCK2, RPL22,
NSG1, MST1R, BCLAF1, GLRB, NPM2, HNRNPC, FMR1, ATAT1, DDX3X, SRSF7, KRR1, MBNL2, LSM4, HMGN3, RAPGEF2, ZCRB1, CCDC97, ATP13A4, SNRNP70, HSP90AA1, STRAP, DNAJC2, MBNL1, SORBS2, RRH,
DYRK1A, PRPF4, YPEL2, SRSF5, CACNG2, EIF4E2, PACRG, SHPRH, DDX4, SLIRP, RBM25, TRIM41, BARHL1, SPEF2, GAPDH, SRSF12, PUS7, PILRA, ANAPC11, DUSP5, MANF, PABPC4, CSNK1A1L, OCEL1, PI4KB,
TAF1, UBQLN1, PIM3, LRRC47, DGKQ, FBXL13, SLC2A12, A1BG-AS1, RBM34, WBP4, WDTC1, BCAS2, ZNF853, KCTD19, ARMC12, YTHDC1, CLDN19, ARPP21, TEKT1, FAM76B, VPS52, PPP2R2D, HIPK4, SNRPB, BRD2,
UBN2, IP6K1, MAFIP, CDK7, MTUS2, PHKA2, AHCYL1, DYRK1B, BARHL2, APOBEC3C, PPP4R3A, TAF7, SCAF4, SYPL1, CTRB2, XAB2, NUDT16, DBX1, ZSCAN9, LEMD3, RBM23, RWDD2A, DDX41, TOP1, RRM1,
BOLL, RPL39L, DNAJC8, C16orf78, CLEC14A, USP11, SNRNP35, HNRNPK, HNRNPAB, RBMX, PSMA3, SRRM1, SNRPB2, KCNN2, ILRUN, ZNF529, PNN, STIP1, KIDINS220, EIF4E, HDAC6, AMMECR1L, EEF2K, STK24, PTBP1,
MCOLN3, NUDT21, CHEK1, DIDO1, RBM5, CSTF2, TSSK2, MAPK15, BRDT, TRAPPC3L, CHTOP, STK35, TSSK3, NUTF2, RABGEF1, BIRC6, MAP3K8, ATM, SSBP3, MARK3

Kinase: SRPK2 (SRSF protein kinase 2)
